# Ciliated cell, Uterus, Endometrial tumour

Organism: Homo sapiens
Source: CellMarker 2.0
Tissue: Uterus
Condition: Endometrial tumour

Marker genes (4):
- ARHGAP24 (Rho GTPase activating protein 24): reported as p73; experiment (PMID 32686114)
- CTH (cystathionine gamma-lyase): experiment (PMID 32686114)
- DYDC2 (DPY30 domain containing 2): experiment (PMID 32686114)
- FOXJ1 (forkhead box J1): experiment (PMID 32686114)

Cell Ontology: CL:0000064
Papers: Single cell transcriptomes of normal endometrial derived organoids uncover novel cell type markers and cryptic differentiation of primary tumours. The Journal of pathology 2020 (PMID 32686114)
